microRNA set: positive regulation of colon smooth muscle contraction (GO:1904343)
Species: Rattus norvegicus
Database: miEAA, GO Annotations indirect mature

microRNAs (1):
rno-miR-193b-3p
